Organism: Aspergillus nidulans FGSC A4
Source: Gene Ontology annotations
Aspect: biological process
Evidence codes: IEA electronic annotation

Genes annotated directly (1):
- ANIA_09436 (TFIIH/NER complex ATP-dependent 5'-3' DNA helicase subunit RAD3): involved in, IEA

GO term: positive regulation of mitotic recombination
Any process that activates or increases the frequency, rate or extent of DNA recombination during mitosis.
Identifier: GO:0045951
Synonyms: up regulation of mitotic recombination; up-regulation of mitotic recombination; upregulation of mitotic recombination
Parent terms: is a regulation of mitotic recombination; is a positive regulation of DNA recombination
Regulates: positively regulates mitotic recombination
